# ERECTILE DYSFUNCTION AND PROSTATE CANCER TREATMENT

Organism: Homo sapiens
Source: Enrichr library GWAS Catalog 2025
Set type: genes mapped to variants associated with a trait
Resource: https://www.ebi.ac.uk/gwas

Genes (23):
- AOPEP (aminopeptidase O (putative))
- APOB (apolipoprotein B)
- CELA2A (chymotrypsin like elastase 2A)
- CHMP5 (charged multivesicular body protein 5)
- CMKLR1 (chemerin chemokine-like receptor 1)
- CNNM3 (cyclin and CBS domain divalent metal cation transport mediator 3)
- DCAF8L1 (DDB1 and CUL4 associated factor 8 like 1)
- DDX53 (DEAD-box helicase 53)
- FSHR (follicle stimulating hormone receptor)
- GGTLC1 (gamma-glutamyltransferase light chain 1)
- GLI2 (GLI family zinc finger 2)
- HEPH (hephaestin)
- IGSF21 (immunoglobin superfamily member 21)
- LRP1B (LDL receptor related protein 1B)
- MAGEB18 (MAGE family member B18)
- PTGFRN (prostaglandin F2 receptor inhibitor)
- RMDN2 (regulator of microtubule dynamics 2)
- SYTL5 (synaptotagmin like 5)
- TMEM178A (transmembrane protein 178A)
- TSN (translin)
- TTC7A (tetratricopeptide repeat domain 7A)
- ZC4H2 (zinc finger C4H2-type containing)
- ZNF608 (zinc finger protein 608)
